microRNA set: Mdfi
Species: Mus musculus
Database: miEAA, NPInter mature

microRNAs (7):
- mmu-miR-1948-3p
- mmu-miR-6539
- mmu-miR-98-5p
- mmu-miR-128-3p
- mmu-miR-27b-3p
- mmu-miR-27a-3p
- mmu-miR-298-5p
